Organism: Mus musculus
Source: miEAA, GO Annotations indirect mature

microRNAs (8):
- mmu-miR-223-3p
- mmu-miR-136-5p
- mmu-miR-324-3p
- mmu-miR-27a-3p
- mmu-miR-182-5p
- mmu-miR-297a-5p
- mmu-miR-25-3p
- mmu-miR-26a-5p

microRNA set: sister chromatid cohesion (GO:0007062)
